GO term: ATP synthesis coupled electron transport
Species: Caenorhabditis elegans
Database: Gene Ontology annotations
Description: The transfer of electrons through a series of electron donors and acceptors, generating energy that is ultimately used for synthesis of ATP.
Identifier: GO:0042773
Parent terms: is a respiratory electron transport chain; part of oxidative phosphorylation
Child terms with annotated genes: mitochondrial ATP synthesis coupled electron transport (55)
Aspect: biological process
Evidence codes: IBA biological aspect of ancestor; IEA electronic annotation

Genes annotated directly (1):
- ctc-2: involved in, IBA

Genes annotated directly: involved in, IEA (4):
- ND4 (NADH dehydrogenase subunit 4)
- ND5 (NADH dehydrogenase subunit 5)
- ndua-7 (NADH dehydrogenase)
- nuo-5 (NADH-ubiquinone oxidoreductase 75 kDa subunit, mitochondrial)

Further genes annotated to more specific terms (50):
C14B9.10 C16A3.5 cox-4 cox-5A cox-5B cox-6A cox-7C ctc-1 ctc-3 cyc-1 cyc-2.1 cyc-2.2 CYTB F45H10.2 gas-1 isp-1 lpd-5 mev-1 ND1 ND2 ND3 ND6 ndfl-4 ndua-1 ndua-13
ndua-2 ndua-5 ndua-8 ndub-2 ndub-3 ndub-6 nduc-2 nduf-2.2 nduf-5 nduf-6 nduf-7 ndus-8 nduv-2 nuo-1 nuo-2 nuo-3 nuo-4 R07E4.3 sdha-1 sdha-2 sdhd-1 T02H6.11 T27E9.2 ucr-11 Y57A10A.29
